# HSF1 human tf ARCHS4 coexpression

Organism: Homo sapiens
Source: Enrichr library ARCHS4 TFs Coexp
Set type: genes whose expression correlates most with the named gene across public RNA-seq samples
Resource: http://amp.pharm.mssm.edu/archs4

Genes (299):
GCN1 SF3A2 RP11-343C2.11 IMPDH1 TAF6 AP1B1 SEC61A1 STRN4 PTPN23 SCAF1 RPTOR BTBD2 TSPAN17 RPS6KA4 RALY INPPL1 STUB1 LRRC14 HM13 PLEKHM2 ARF5 DCAF15 ADRM1 ANXA11 EIF3G
CARM1 CORO1B PRPF19 FAAP100 RNH1 AKT1S1 MAP3K11 SMPD4 MRPL12 HNRNPUL1 ZNF768 RAVER1 NELFB PKN1 FBXW5 SLC4A2 U2AF2 ZNF598 SLC38A10 SMARCD2 RIC8A NACC1 FBRS RABL6 SCAP
MOGS SNRNP70 PPP4C FBXL6 DDX54 HGS NUCB1 TUFM DAZAP1 ESRRA KLHL17 INF2 ERF PPP6R1 GAA ACADVL TNRC18 ZYX SCYL1 POLRMT SEC16A RPL8 UPF1 BAG6 CAPN15
TRABD SF3B4 KLF16 SGTA SART1 FZR1 CLCN7 MTA1 RHOT2 RECQL4 NEURL4 SREBF1 TPD52L2 TMEM250 PTGES2 TRMT61A BCAR1 TMEM94 TAF1C PRR12 CAPN1 SETD1A SCRIB EIF4G1 SRRT
MEN1 ADAM15 POLDIP2 ZNF865 INO80E KLC2 CLASRP FLII ZMIZ2 SRM TELO2 CTDNEP1 CEP170B RBM42 PSMD3 CNOT3 PCNX3 SSBP4 GAK OGDH RNF126 EMD UBE2M ARFGAP1 THOP1
CLPTM1 PPP1R16A RUSF1 LZTS2 ZC3H3 TMED9 ACTN4 BSG ELK1 SNRPA ATAD3A TTLL12 AKT1 DNM2 SDF4 TRIM28 RNF40 EIF4H SMG5 MAPKAP1 CDK16 DPP7 SYMPK TAOK2 CDC42EP1
CAPNS1 PTPA NDUFV1 XAB2 PLXNB2 RAB1B P4HB VARS1 ATP13A1 MAZ TBL3 IRAK1 EEF2 CHTF8 THEM6 STK11 WASH3P PTBP1 EEF1D TAF6L REXO1 NOC2L NDOR1 DYNC2I2 ZNF787
HCFC1 USP19 POLD1 MGAT4B HMG20B MAFK MAP2K2 ZNF316 VPS51 LRRC45 TMEM259 ISOC2 DVL1 GPAA1 CENPB FPGS CIZ1 PLEC PRMT1 PPP1R14B UBALD1 ATXN2L EML3 YKT6 GNB2
DAPK3 DUS1L KMT2B LRFN4 LMF2 BCL9L PRRC2A MACROD1 FGFRL1 SUPT5H CPSF1 ANKRD52 OPLAH ESYT1 TOMM40 EDC4 ARL6IP4 SZRD1 CHERP SEPTIN9 CYC1 SBNO2 RAD23A PKD1P1 KHSRP
MAF1 SENP3 RAB35 RAB5C FBRSL1 FASTK HDAC10 PFKL PES1 PPP1R12C RELA TMUB1 CDC37 PYCR2 OGFR MINK1 SLC75A1 CIC RAB11B HDGF PRKCSH USP5 NCLN ARHGDIA CPTP
SLC25A10 INTS1 DRAP1 KEAP1 MYBBP1A USF2 WDTC1 MAN1B1 INTS11 COPE SLC2A4RG WIZ IRF2BP1 RP11-958N24.1 SLC1A5 HNRNPL CHTF18 MRPL4 EIF3B PRELID1 REPIN1 TBC1D9B ZDHHC8 IFRD2 KDM5C
SSH3 FBXL19 CLUH TRMT2A MED25 PNPLA6 APH1A ANAPC2 GANAB PIEZO1 MED15 SBF1 RPUSD1 SYNGR2 GTPBP6 NCOR2 MBD3 MAP7D1 EIF5A SH3GLB2 GRINA RAI1 TRAF7 SLC52A2
